type B pancreatic cell development
Homo sapiens, miEAA, miRPathDB GO Biological process mature

microRNAs (5):
- hsa-miR-744-5p
- hsa-miR-22-3p
- hsa-miR-4680-3p
- hsa-miR-34a-5p
- hsa-miR-203a-3p
